myoblast migration
Bos taurus, Gene Ontology annotations

The orderly movement of a myoblast from one site to another, often during the development of a multicellular organism. A myoblast is a cell type that, by fusion with other myoblasts, gives rise to the myotubes that eventually develop into skeletal muscle fibers.

Identifier: GO:0051451
Parent terms: is a muscle cell migration
Child terms with annotated genes: myoblast migration involved in skeletal muscle regeneration (2)
Aspect: biological process
Evidence codes: IEA electronic annotation; ISS sequence or structural similarity

Genes annotated directly (3):
- ITGB1BP1 (integrin subunit beta 1 binding protein 1): involved in, ISS
- MEGF10 (multiple EGF like domains 10): involved in, IEA
- ROCK1 (Rho associated coiled-coil containing protein kinase 1): involved in, IEA; ISS

Further genes annotated to more specific terms (2):
- MSTN (myostatin)
- ANXA1 (annexin A1)
